Organism: Homo sapiens
Source: Gene Ontology annotations
Aspect: biological process
Evidence codes: IDA direct assay

Genes annotated directly (1):
- PLPP6 (phospholipid phosphatase 6): involved in, IDA PMID:20110354

GO term: farnesyl diphosphate catabolic process
The chemical reactions and pathways resulting in the breakdown of farnesyl diphosphate.
Identifier: GO:0045339
Synonyms: farnesyl diphosphate breakdown; farnesyl diphosphate catabolism; farnesyl diphosphate degradation
Parent terms: is a phospholipid catabolic process; is a terpenoid catabolic process; is a farnesyl diphosphate metabolic process
